Set: ODF1
Species: Homo sapiens
Database: Enrichr library BioPlex 2017
Set type: proteins that physically interact with the named protein or belong to its complex
Resource: http://bioplex.hms.harvard.edu/

Genes (14):
ABRAXAS2, CCT2, CCT3, CCT4, CCT5, CCT6A, CCT6B, CCT7, NIF3L1, PDCL, PSMD11, PSMD7, SPATA20, TCP1
